GOLGA8R (Homo sapiens): relations recorded in curated interaction databases

GOLGA8R interacts with AURKA (BioGRID) [PMID 32989298]; CDC42 (BioGRID) [PMID 31871319]; NHLRC2 (BioGRID) [PMID 30397336]; RAC1 (BioGRID) [PMID 31871319]; RHOD (BioGRID) [PMID 31871319]; TENT5A (IntAct/BioGRID) [PMID 26496610].